# chronic conjunctivitis

Organism: Drosophila melanogaster
Source: Alliance of Genome Resources disease annotations
Evidence codes: IEA electronic annotation

Long term inflammation of the conjunctiva, caused by a variety of agents.

Associated genes (1):
- Lamp1 (Lamp1): implicated via orthology, IEA based on Lamp2 (Rno)

Further genes annotated to more specific terms (8):
- CG14507 (uncharacterized protein)
- Hml (Hemolectin)
- Muc11A (Mucin 11A)
- Muc12Ea (Mucin 12Ea)
- Src42A (Src oncogene at 42A)
- Src64B (Src oncogene at 64B)
- Tehao (tehao)
- Tl (Toll)

Identifier: DOID:2475
Parent terms: is a conjunctivitis
Child terms with annotated genes: allergic conjunctivitis (8)
